# pICln-Sm protein complex

Organism: Macaca mulatta
Source: Gene Ontology annotations
Aspect: cellular component
Evidence codes: IBA biological aspect of ancestor; IEA electronic annotation

A protein complex that contains pICln (CLNS1A) and several Sm proteins, including SmD1, SmD2, SmE, SmF, and SmG.

Genes annotated directly (4):
- SNRPD2 (small nuclear ribonucleoprotein D2 polypeptide): part of, IBA; IEA
- CLNS1A (chloride nucleotide-sensitive channel 1A): part of, IEA; IBA
- SNRPD1 (small nuclear ribonucleoprotein D1 polypeptide): part of, IEA; IBA
- SNRPE (small nuclear ribonucleoprotein polypeptide E): part of, IBA

Identifier: GO:0034715
Synonyms: 6S pICln complex
Parent terms: is a Sm-like protein family complex; part of cytoplasm
